Organism: Homo sapiens
Source: miEAA, miRPathDB GO Molecular function mature

microRNAs (13):
- hsa-miR-125a-5p
- hsa-miR-133b
- hsa-miR-138-5p
- hsa-miR-140-5p
- hsa-miR-145-5p
- hsa-miR-155-5p
- hsa-miR-18a-5p
- hsa-miR-191-5p
- hsa-miR-200b-3p
- hsa-miR-200c-3p
- hsa-miR-21-5p
- hsa-miR-223-3p
- hsa-miR-3184-5p

microRNA set: histone acetyltransferase binding
